# Platelet, Bone marrow

Organism: Homo sapiens
Source: CellMarker 2.0
Tissue: Bone marrow
Condition: normal

Marker genes (1):
- PECAM1 (platelet and endothelial cell adhesion molecule 1): reported as CD31; experiment (PMID 12459053)

Cell Ontology: CL:0000233
Papers: Systematic analysis of reportedly distinct populations of multipotent bone marrow-derived stem cells reveals a lack of distinction. Tissue engineering 2002 (PMID 12459053)
